rhombomere 5 structural organization (GO:0021665)
Mus musculus, miEAA, GO Annotations indirect mature

microRNAs (10):
mmu-miR-106b-5p, mmu-miR-455-3p, mmu-miR-125b-2-3p, mmu-miR-224-5p, mmu-miR-150-5p, mmu-miR-3971, mmu-miR-709, mmu-miR-138-5p, mmu-miR-504-5p, mmu-miR-344f-5p
